cell morphogenesis involved in neuron differentiation
Homo sapiens, miEAA, miRPathDB GO Biological process mature

microRNAs (33):
hsa-miR-1-3p hsa-miR-124-3p hsa-miR-126-3p hsa-miR-135a-5p hsa-miR-153-3p hsa-miR-17-5p hsa-miR-19a-3p hsa-miR-200a-3p hsa-miR-200b-3p hsa-miR-200c-3p hsa-miR-203a-3p hsa-miR-204-5p hsa-miR-205-5p hsa-miR-206 hsa-miR-21-5p hsa-miR-218-5p hsa-miR-22-3p hsa-miR-222-3p hsa-miR-223-3p hsa-miR-33b-5p hsa-miR-34a-5p hsa-miR-376c-3p hsa-miR-429 hsa-miR-448 hsa-miR-451a
hsa-miR-487a-3p hsa-miR-519a-3p hsa-miR-519c-3p hsa-miR-6132 hsa-miR-663a hsa-miR-6836-5p hsa-miR-9-3p hsa-miR-9-5p
